Tat protein binding
Homo sapiens, Gene Ontology annotations

Binding to Tat, a viral transactivating regulatory protein from the human immunodeficiency virus, or the equivalent protein from another virus.

Identifier: GO:0030957
Parent terms: is a RNA polymerase II-specific DNA-binding transcription factor binding
Aspect: molecular function
Evidence codes: IDA direct assay; IPI physical interaction; TAS traceable author statement

Genes annotated directly (10):
- NPM1 (nucleophosmin 1): enables, IDA PMID:9094689
- SMARCB1 (SWI/SNF related BAF chromatin remodeling complex subunit B1): enables, IPI with UniProtKB:P04608 PMID:16687403
- DNAJA1 (DnaJ heat shock protein family (Hsp40) member A1): enables, IPI with UniProtKB:Q07813 (has input BAX) PMID:14752510
- GABARAPL1 (GABA type A receptor associated protein like 1): enables, IPI with TBC1D1 PMID:22354992
- DLL1 (delta like canonical Notch ligand 1): enables, IPI with UniProtKB:Q6RHR9, UniProtKB:Q8VBX6, UniProtKB:Q9WVQ1 PMID:15509766
- MDFIC (MyoD family inhibitor domain containing): enables, IDA PMID:12944466; IDA PMID:16260749
- SMARCA4 (SWI/SNF related BAF chromatin remodeling complex subunit ATPase 4): enables, IPI with UniProtKB:P04608 PMID:16687403
- TRIM32 (tripartite motif containing 32): enables, TAS PMID:16175175
- CTDP1 (CTD phosphatase 1): enables, IPI with UniProtKB:P04608 PMID:15723517
- ACTB (actin beta): enables, IPI with UniProtKB:P04608 PMID:16687403

Complexes and other annotated entities (1):
- Positive transcription elongation factor B, CDK9-cyclinT1 complex: enables, IDA PMID:10866664
